# unidimensional cell growth

Organism: Arabidopsis thaliana
Source: Gene Ontology annotations
Aspect: biological process
Evidence codes: IBA biological aspect of ancestor; IDA direct assay; IEA electronic annotation; IEP expression pattern; IGI genetic interaction; IMP mutant phenotype; NAS non-traceable author statement; TAS traceable author statement

The process in which a cell irreversibly increases in size in one [spatial] dimension or along one axis, resulting in the morphogenesis of the cell.

Genes annotated directly (120):
- RHS13 (root hair specific 13): involved in, IEP PMID:28837399
- EXPA14 (expansin A14): acts upstream of or within, NAS PMID:11641069
- HERK1 (hercules receptor kinase 1): acts upstream of or within, IGI with THE1 PMID:19820315
- EXPA15 (expansin A15): acts upstream of or within, NAS PMID:11641069
- CYP72C1 (cytochrome p450 72c1): acts upstream of or within, IMP PMID:15773850
- MUR1 (NAD(P)-binding Rossmann-fold superfamily protein): acts upstream of or within, IMP PMID:12366804
- TOR1 (ARM repeat superfamily protein): acts upstream of or within, IMP PMID:11003843 | involved in, IBA
- LNG1 (longifolia1): acts upstream of or within, IGI with TRM3, TRM4, LNG2, LNG1 PMID:29616436 | involved in, IBA
- EXPA10 (expansin A10): acts upstream of or within, NAS PMID:11641069
- LRX1 (leucine-rich repeat/extensin 1): acts upstream of or within, IMP PMID:11331608 | involved in, IBA
- AT3G51050 (FG-GAP repeat-containing protein): acts upstream of or within, IMP PMID:29722827 | involved in, IBA
- DET3 (vacuolar ATP synthase subunit C (VATC) / V-ATPase C subunit / vacuolar proton pump C subunit (DET3)): acts upstream of or within, IMP PMID:10617574
- AAK6 (P-loop containing nucleoside triphosphate hydrolases superfamily protein): acts upstream of or within, IMP PMID:23121860
- EXPA25 (expansin A25): acts upstream of or within, NAS PMID:11641069
- WAT1 (Walls Are Thin 1): acts upstream of or within, IMP PMID:20497379
- EXPA12 (expansin 12): acts upstream of or within, NAS PMID:11641069
- EXPA11 (expansin 11): acts upstream of or within, NAS PMID:11641069
- LNG2 (longifolia2): acts upstream of or within, IGI with TRM3, TRM4, LNG2, LNG1 PMID:29616436 | involved in, IBA
- GASA1 (GAST1 protein homolog 1): acts upstream of or within, TAS PMID:11598220
- EXLA1 (expansin-like A1): acts upstream of or within, NAS PMID:11641069
- PLL1 (poltergeist like 1): acts upstream of or within, IGI with ER PMID:16112663
- ELF6 (Zinc finger (C2H2 type) family protein / transcription factor jumonji (jmj) family protein): acts upstream of or within, IMP PMID:18467490 | involved in, IEA
- EXPA1 (expansin A1): acts upstream of or within, NAS PMID:11641069
- LSH1 (LIGHT-DEPENDENT SHORT HYPOCOTYLS-like protein (DUF640)): acts upstream of or within, IMP PMID:14871309
- BIG (auxin transport protein (BIG)): involved in, IMP PMID:17652113
- ABP1 (endoplasmic reticulum auxin binding protein 1): acts upstream of or within, IMP PMID:11297513 | involved in, IBA
- EXPA7 (expansin A7): acts upstream of or within, NAS PMID:11641069
- GUS2 (glucuronidase 2): acts upstream of or within, IMP PMID:18667448
- EXPA22 (expansin A22): acts upstream of or within, NAS PMID:11641069
- EXPB4 (expansin B4): acts upstream of or within, NAS PMID:11641069
- EXPA9 (expansin A9): acts upstream of or within, NAS PMID:11641069
- EXPA23 (expansin A23): acts upstream of or within, NAS PMID:11641069
- TUB1 (tubulin beta-1 chain): acts upstream of or within, IEP PMID:8718628
- EXPA21 (expansin A21): acts upstream of or within, NAS PMID:11641069
- EXPA5 (expansin A5): acts upstream of or within, NAS PMID:11641069; IMP PMID:24821957 | involved in, IBA
- MUR3 (Exostosin family protein): acts upstream of or within, IMP PMID:15863516
- XPL1 (S-adenosyl-L-methionine-dependent methyltransferases superfamily protein): acts upstream of or within, IMP PMID:15295103
- CAP1 (cyclase associated protein 1): acts upstream of or within, IMP PMID:11826305
- AT4G30260 (Integral membrane Yip1 family protein): involved in, IMP PMID:23832588
- CSP3 (cold shock domain protein 3): involved in, IMP PMID:22888122
- AT2G28620 (P-loop containing nucleoside triphosphate hydrolases superfamily protein): acts upstream of or within, IMP PMID:12361973
- XIK (myosin family protein with Dil): acts upstream of or within, IGI with MYA1 PMID:19060218
- EXPA6 (expansin A6): acts upstream of or within, NAS PMID:11641069
- EXPB2 (expansin B2): acts upstream of or within, NAS PMID:11641069
- SAC51 (transcription factor SAC51): acts upstream of or within, IMP PMID:16936072 | involved in, IBA
- FEI1 (Leucine-rich repeat protein kinase family protein): acts upstream of or within, IMP PMID:19017745 | involved in, IEA
- THE1 (protein kinase family protein): acts upstream of or within, IGI with HERK1 PMID:19820315
- WAK2 (wall-associated kinase 2): acts upstream of or within, IMP PMID:16623892
- EXPA2 (expansin A2): acts upstream of or within, NAS PMID:11641069
- EXPA18 (expansin A18): acts upstream of or within, NAS PMID:11641069
- HERK2 (hercules receptor kinase 2): acts upstream of or within, IGI with HERK1, THE1 PMID:19820315
- AT3G01015 (TPX2 (targeting protein for Xklp2) protein family): acts upstream of or within, IMP PMID:29167353 | involved in, IMP PMID:31638649
- AGC1.5 (AGC kinase 1.5): acts upstream of or within, IGI with AGC1.7 PMID:19144004
- EXP26 (expansin-A25 protein): acts upstream of or within, NAS PMID:11641069
- SIZ1 (DNA-binding protein with MIZ/SP-RING zinc finger, PHD-finger and SAP domain-containing protein): acts upstream of or within, IMP PMID:20007967
- EXPA24 (expansin A24): acts upstream of or within, NAS PMID:11641069
- IRE (AGC (cAMP-dependent, cGMP-dependent and protein kinase C) kinase family protein): acts upstream of or within, IMP PMID:12000677
- XRN4 (exoribonuclease 4): acts upstream of or within, IMP PMID:11038610
- CHR23 (homeotic protein regulator): acts upstream of or within, IMP PMID:24666886
- EXPB1 (expansin B1): acts upstream of or within, NAS PMID:11641069
- WAK4 (wall associated kinase 4): acts upstream of or within, IMP PMID:11402163
- AT3G26610 (Pectin lyase-like superfamily protein): acts upstream of or within, IMP PMID:24681615
- EXPA17 (expansin A17): acts upstream of or within, NAS PMID:11641069
- PRE1 (basic helix-loop-helix (bHLH) DNA-binding family protein): acts upstream of or within, IMP PMID:20009022 | involved in, IBA
- CLASP (CLIP-associated protein): acts upstream of or within, IMP PMID:17873093
- EXPA4 (expansin A4): acts upstream of or within, NAS PMID:11641069
- DGL1 (dolichyl-diphosphooligosaccharide-protein glycosyltransferase 48kDa subunit family protein): acts upstream of or within, IMP PMID:15860005
- GN (sec7 domain-containing protein): acts upstream of or within, IMP PMID:8020095
- RSW3 (Glycosyl hydrolases family 31 protein): acts upstream of or within, IMP PMID:10987560
- DFL1 (Auxin-responsive GH3 family protein): acts upstream of or within, IMP PMID:11169197
- AT5G39990 (Core-2/I-branching beta-1,6-N-acetylglucosaminyltransferase family protein): acts upstream of or within, IDA PMID:24128328
- PRXCA (peroxidase CA): acts upstream of or within, IMP PMID:16284776
- PSY1R (Leucine-rich receptor-like protein kinase family protein): acts upstream of or within, IMP PMID:25267325
- GRP-3 (glycine-rich protein 3): acts upstream of or within, IMP PMID:26939065
- DWF1 (cell elongation protein / DWARF1 / DIMINUTO (DIM)): acts upstream of or within, IMP PMID:7828854
- AGC1.7 (AGC kinase 1.7): acts upstream of or within, IGI with AGC1.5 PMID:19144004
- KCS6 (3-ketoacyl-CoA synthase 6): acts upstream of or within, IMP PMID:17993622
- BASL (breaking of asymmetry in the stomatal lineage): acts upstream of or within, IMP PMID:19523675
- KOB1 (elongation defective 1 protein / ELD1 protein): acts upstream of or within, IMP PMID:10859181 | involved in, IBA
- TRH1 (Potassium transporter family protein): acts upstream of or within, IMP PMID:11158535
- AT1G77460 (CELLULOSE SYNTHASE INTERACTIVE 3): acts upstream of or within, IGI with CSI1 PMID:24368796
- EXLA3 (expansin-like A3): acts upstream of or within, NAS PMID:11641069
- GH9A1 (glycosyl hydrolase 9A1): acts upstream of or within, IMP PMID:10987560
- EXPA20 (expansin A20): acts upstream of or within, NAS PMID:11641069
- BIL4 (Bax inhibitor-1 family protein): acts upstream of or within, IMP PMID:19202280
- MYA1 (myosin 1): acts upstream of or within, IGI with XIK PMID:19060218
- DWF5 (Ergosterol biosynthesis ERG4/ERG24 family): acts upstream of or within, TAS PMID:10758495
- ESP: acts upstream of or within, IMP PMID:12361973
- CLC-D (chloride channel D): acts upstream of or within, IMP PMID:17376158
- EYE (conserved oligomeric Golgi complex component-related / COG complex component-like protein): acts upstream of or within, IMP PMID:18422605
- AT2G18840 (Integral membrane Yip1 family protein): involved in, IMP PMID:23832588
- PAS1 (FKBP-type peptidyl-prolyl cis-trans isomerase family protein): acts upstream of or within, IMP PMID:9449673
- EXPA16 (expansin A16): acts upstream of or within, NAS PMID:11641069
- AT1G09330 (golgi apparatus membrane protein-like protein ECHIDNA protein): involved in, IMP PMID:21512130; IMP PMID:23832588
- HB-2 (homeobox protein 2): acts upstream of or within, IMP PMID:10477292
- EXPB3 (expansin B3): acts upstream of or within, NAS PMID:11641069
- ELF3 (hydroxyproline-rich glycoprotein family protein): acts upstream of or within, IMP PMID:10759510
- REF6 (relative of early flowering 6): acts upstream of or within, IMP PMID:18467490 | involved in, IEA
- PRF1 (profilin 1): acts upstream of or within, IMP PMID:11340190
- EXPA8 (expansin A8): acts upstream of or within, NAS PMID:11641069
- EXPA13 (expansin A13): acts upstream of or within, NAS PMID:11641069
- EXLA2 (expansin-like A2): acts upstream of or within, NAS PMID:11641069
- PRXCB (peroxidase CB): acts upstream of or within, IMP PMID:16284776
- SPR1 (spiral1): acts upstream of or within, IMP PMID:11003843
- EXP3 (Barwin-like endoglucanases superfamily protein): acts upstream of or within, NAS PMID:11641069
- HLS1 (Acyl-CoA N-acyltransferases (NAT) superfamily protein): acts upstream of or within, IMP PMID:8612271
- FEI2 (Leucine-rich repeat protein kinase family protein): acts upstream of or within, IMP PMID:19017745 | involved in, IBA; IEA
- HBI1 (basic helix-loop-helix (bHLH) DNA-binding superfamily protein): acts upstream of or within, IMP PMID:23221598
- MOP10 (Pollen Ole e 1 allergen and extensin family protein): acts upstream of or within, IMP PMID:25147272
- XTH4 (xyloglucan endotransglucosylase/hydrolase 4): acts upstream of or within, IMP PMID:10557219
- FASS (tonneau 2 (TON2)): acts upstream of or within, TAS PMID:9129335
- EXPB5 (expansin B5): acts upstream of or within, NAS PMID:11641069
- AT3G23090 (TPX2 (targeting protein for Xklp2) protein family): involved in, IMP PMID:23653471
- DWF4 (Cytochrome P450 superfamily protein): acts upstream of or within, IMP PMID:9490745
- TRM4 (LONGIFOLIA protein): acts upstream of or within, IGI with TRM3, TRM4, LNG2, LNG1 PMID:29616436
- PIF3 (phytochrome interacting factor 3): involved in, IMP PMID:31638649
- HAT2 (Homeobox-leucine zipper protein 4 (HB-4) / HD-ZIP protein): acts upstream of or within, IMP PMID:12492842
- ATSAC1 (Phosphoinositide phosphatase family protein): acts upstream of or within, IMP PMID:15805481
- CDKB1;1 (cyclin-dependent kinase B1;1): acts upstream of or within, IMP PMID:10521519
- TRM3 (LONGIFOLIA protein): acts upstream of or within, IGI with TRM3, TRM4, LNG2, LNG1 PMID:29616436

Genes annotated directly: involved in, IBA (11):
AT1G50890 AT3G24480 AT4G18670 AT4G28380 AT5G09460 AT5G25550 BNQ2 IBH1 LRX2 LRX3 PRE5

Further genes annotated to more specific terms (182):
AT4G03945, VCL1, RIC3, CDI, AT1G54280, BGLU14, AT1G60420, SPIK, AT3G13900, CNGC7, HAM3, AT4G21745, NAS2, ATBET12, ARAC5, ROPGEF1, AT2G33160, TUBG1, AT1G73430, OASA1, SEC15B, ACAT2, AT1G11593, AT1G50120, ALA3,
AT5G46220, AT5G28470, CALS5, PI-4KBETA1, ACT8, AT1G31780, GR1, SETH1, AT1G50325, SYP124, AT2G15880, AT1G34350, ACT2, AT1G50340, AT1G04880, RIC4, NAS4, RABA4D, MIRO1, XIC, FIM5, VGD1, RIC10, TCTP, AT1G48550,
RHD3, HB16, AT1G65240, AT1G53690, BS14A, AT5G26720, AT5G11980, AT5G41950, PMEI2, TAFII59, ROT3, SIP2;1, AtkdsA1, FH3, CNGC8, OASB, ROP2, MGP2, PLA2-GAMMA, TOPP8, PLA2-BETA, GCP2, SSP, SETH2, AT2G01060,
AT1G63530, EXO70A1, SCN1, AT5G49680, XPO1A, NTRA, ROPGEF12, PATL1, AGP6, AT3G27999, NTT, AN, AT1G03050, COW1, CXE18, BST1, PMEI1, MYB120, RIC1, CSLA07, GAUT14, ATERDJ3A, MGP3, RAB1A, TOPP9,
AtHB23, PRK2A, HAM1, PLA2-DELTA, BIP3, AGP11, SKU5, AT1G48010, CBL1, AT1G49490, RAB1C, ANN5, MAT3, AT2G07020, AT4G34600, AT3G48820, MRH2, NMNAT, AT2G41970, AT1G11362, sks12, MAP18, CDC48, AT2G47050, ARO1,
ADF10, AT5G36260, COBL11, CNGC18, XIE, COBL10, CIPK18, AT4G21323, SHV2, RHD6, AT3G19020, RIC2, NAS1, AGD1, CBL9, AT4G02650, AT1G10770, CKS, ABCG28, POP2, AT3G26870, RHD4, IPK2a, REP, KLCR2,
ROP1, RIC7, AT1G76880, PTR5, FH8, CIPK13, AT2G37540, AT1G03010, ADF5, XPO1B, AT1G61795, AT3G17230, SEC15A, PIP5K3, IPT7, AT4G33970, SHV3, RIC6, POK, HAM2, PIP5K5, REN1, ATKDSA2, OASC, RIC5,
PIP5K4, NAS3, TIP1, GAUT13, PPME1, PI-4KBETA2, AT2G34480

Identifier: GO:0009826
Synonyms: cell growth along one axis; cell growth in one dimension; cell morphogenesis by unidimensional growth; polar cell growth; polarized cell growth
Parent terms: is a cell morphogenesis; is a cell growth; is a developmental growth involved in morphogenesis
Child terms with annotated genes: cell tip growth (182); monopolar cell growth (3); zygote elongation (2)
